Relations of Homo sapiens ALDH4A1 in MSigDB transcription factor motif sets, through Pathway Commons

ALDH4A1 has its expression controlled by FOXF2; GATA4; MAZ; SMAD3; ZEB1.